Organism: Homo sapiens
Source: Harmonizome dataset NURSA Protein Complexes
Set type: protein complex
Association: protein-protein complex associations by identification of protein in complex recovered using IP-MS
Measurement: protein complex by immuno-precipitation followed by mass spectrometry

Genes (272):
ACTB, ACTC1, ACTL6A, AHNAK, ALYREF, AMPD2, ANLN, ANXA2, AP3S1, APOE, ARHGEF18, ARHGEF2, ATAD5, BARD1, BCAS2, BRCA1, BRIP1, BRIX1, BTF3, C1QBP, CCAR2, CDC5L, CEP170, CLASP1, CLTC,
CNOT1, COLGALT1, CRBN, CSTA, DCD, DDB1, DDX21, DDX23, DDX3X, DDX3Y, DDX5, DDX50, DDX52, DHX9, DKC1, DLST, DNAJA1, DSG1, DSP, DYNC1H1, EEF1A1, EEF1A2, EEF1D, EFTUD2, EHMT2,
EIF1AY, EIF2S3, ELOA, ELOC, EPRS1, EXOSC10, EXOSC6, EXOSC8, FASN, FAU, FEN1, FLG2, FLNA, FLNB, G3BP1, GAPDH, GRXCR2, GTF2F2, GTF3C1, GTF3C2, GTF3C3, H1-2, H1-3, H2AC8, H2AZ2,
H2BC10, H2BC13, HDAC1, HEATR1, HMGA1, HNRNPA0, HNRNPA1, HNRNPA2B1, HNRNPA3, HNRNPF, HNRNPK, HNRNPM, HNRNPR, HNRNPU, HRNR, HSP90AA1, HSP90AB1, HSP90B1, HSPA1A, HSPA1B, HSPA5, HSPA6, HSPA8, HSPA9, HSPB1,
HSPE1, IARS1, ILF2, INPPL1, JUP, KIF18A, KIF18B, KIF23, LARS1, LMNA, LOXHD1, LRRC59, LYZ, MAP2K7, MATR3, MDC1, MKI67, MLH1, MTREX, MVP, MYH9, MYL6, NAT10, NDRG1, NEDD1,
NHP2, NIN, NMNAT1, NOL11, NOL8, NOLC1, NONO, NOP10, NOP56, NOP58, NPM1, NUCLEOLIN, NUDT21, NUMA1, OGDH, OGDHL, PARP1, PARP9, PBRM1, PCBP1, PCBP2, PHF8, PLOD3, PMS2, PMS2P3,
POLR1A, PPIB, PRDX2, PRKDC, PRPF19, PRPF8, PTBP1, PUF60, PWP2, RAB11FIP3, RAB1A, RAB37, RACGAP1, RAD50, RASGRF1, RBM15, RBM25, RBM39, RBMXL1, RCN1, RFC1, RFC2, RFC3, RFC4, RFC5,
RHBDF2, RIF1, RNF214, RPA2, RPAP1, RPL10A, RPL11, RPL12, RPL14, RPL18, RPL19, RPL22, RPL27, RPL3, RPL31, RPL38, RPL6, RPL7, RPL7A, RPL8, RPLP0, RPLP2, RPRD1B, RPRD2, RPS13,
RPS14, RPS2, RPS25, RPS27A, RPS3, RPS4X, RPS4Y1, RPS8, RUVBL1, RUVBL2, S100A9, SCAF4, SEPTIN2, SEPTIN9, SF3B1, SF3B3, SF3B4, SFPQ, SMARCA4, SMARCC2, SMR3B, SNRNP200, SNRPG, SNU13, SPATS2L,
SPTAN1, SPTBN1, SSBP1, TANC2, TARDBP, TBC1D4, TBC1D5, TBL3, TCOF1, TFAP2C, TGM3, TMPO, TOP1, TOP2A, TOP2B, TPR, TRIM21, TRIM28, TRIP13, TSC1, TSC2, TTN, TUBA1B, TUBA1C, TUBA3E,
TUBB, TUBB2A, TUBB3, TUBB4B, TUBB6, TUBG2, TUBGCP2, TUBGCP3, U2AF1, U2AF2, UBAP2L, UBQLN1, USP39, VIM, WAPL, WDR3, WDR36, WDR62, XRCC5, YARS1, YEATS2, ZNF12

Set: BL2600 (BRIP1)
